Relations of Homo sapiens SYK in curated interaction databases, through Pathway Commons

SYK interacts with A2M (IntAct) [PMID 32814053]; ABCF1 (BioGRID) [PMID 30770245]; ABRAXAS2 (IntAct/BioGRID) [PMID 32707033]; AFG2A (IntAct/BioGRID) [PMID 32707033]; AFG2B (IntAct/BioGRID) [PMID 32707033]; ALCAM (BioGRID) [PMID 35831314]; APLP2 (IntAct) [PMID 32814053]; APP (IntAct/BioGRID) [PMID 21832049, 32814053]; AR (IntAct/BioGRID) [PMID 24728074]; ATF2 (BIND) [PMID 15546613]; ATG16L1 (BioGRID) [PMID 30196744]; BABAM1 (IntAct/BioGRID) [PMID 32707033]; BABAM2 (IntAct/BioGRID) [PMID 32707033]; BLMH (IntAct) [PMID 32814053]; BLNK (IntAct/BioGRID/HPRD) [PMID 10981967, 18369315, 21482705, 21822214]; BOP1 (IntAct/BioGRID) [PMID 32707033]; BRD7 (BioGRID) [PMID 30940648]; BTF3 (BioGRID) [PMID 33644029]; BTK (BioGRID/HPRD) [PMID 10427990, 11226282]; C8orf33 (IntAct/BioGRID) [PMID 32707033]; CALM1 (BioGRID) [PMID 3350007, 3472906]; CALM2 (BioGRID) [PMID 3350007, 3472906]; CALM3 (BioGRID) [PMID 3350007, 3472906]; CANX (IntAct) [PMID 32814053]; CASP1 (IntAct) [PMID 25605870].
SYK interacts with CBL (IntAct/BioGRID/HPRD) [PMID 7721825, 8621719, 9535867, 9857068, 10551821, 10570266 and 12 more]; CBLB (BioGRID/HPRD) [PMID 10022120, 27428901]; CD19 (BioGRID/HPRD) [PMID 9120258]; CD22 (IntAct/BioGRID/HPRD) [PMID 8627166, 8647200]; CD37 (IntAct) [PMID 22624718]; CD3E (BIND/IntAct/BioGRID) [PMID 7761456, 9698567]; CD4 (BioGRID) [PMID 7539035]; CD72 (BioGRID) [PMID 9590210]; CD79A (BioGRID/HPRD) [PMID 1569106, 7500027, 7538118]; CD79B (BioGRID/HPRD) [PMID 7500027, 7538118, 12453414]; CEBPZ (IntAct/BioGRID) [PMID 32707033]; CLEC7A (BioGRID) [PMID 34362877]; COASY (BioGRID) [PMID 19763791]; CPNE8 (IntAct) [PMID 32814053]; CPSF6 (IntAct/BioGRID) [PMID 32707033]; CRCT1 (IntAct) [PMID 32814053]; CRKL (BIND/BioGRID/HPRD) [PMID 11313252, 15556646]; CRYAA (BioGRID) [PMID 24453475]; CSF2RB (HPRD) [PMID 8666899]; CSF3R (BioGRID/HPRD) [PMID 8197119]; CTCF (IntAct/BioGRID) [PMID 32707033]; CTTN (IntAct/BioGRID/HPRD) [PMID 8636079, 25241761]; CXCL6 (BioGRID) [PMID 9830044]; DBNL (HPRD) [PMID 9891087]; DDX1 (IntAct/BioGRID) [PMID 32707033].
SYK interacts with DDX18 (IntAct/BioGRID) [PMID 32707033]; DDX24 (IntAct/BioGRID) [PMID 32707033]; DDX27 (IntAct/BioGRID) [PMID 32707033]; DDX54 (IntAct/BioGRID) [PMID 32707033]; DHX57 (IntAct/BioGRID) [PMID 32707033]; DPP9 (BioGRID) [PMID 27614019]; DUSP3 (HPRD) [PMID 12447358]; DYNC1I1 (IntAct) [PMID 32814053]; E2F1 (BIND) [PMID 11799067]; E2F4 (BIND) [PMID 11799067, 15525513, 15782160]; EBNA1BP2 (IntAct/BioGRID) [PMID 32707033]; EGFR (IntAct/BioGRID) [PMID 16273093, 22973453]; EP300 (BioGRID) [PMID 33742100]; EPOR (BioGRID) [PMID 9852052]; ERBB2 (IntAct/BioGRID) [PMID 16273093, 22973453]; ERBB3 (IntAct/BioGRID) [PMID 16273093, 22973453]; ERBB4 (IntAct/BioGRID) [PMID 16273093, 22973453]; EXOSC1 (IntAct/BioGRID) [PMID 32707033]; EXOSC10 (IntAct/BioGRID) [PMID 32707033]; EXOSC8 (IntAct/BioGRID) [PMID 32707033]; EZR (BIND) [PMID 12387735]; FCER1A (BioGRID) [PMID 9103201]; FCER1G (IntAct/BioGRID/HPRD) [PMID 8071371, 8810294, 9280292, 10469124, 18402654, 34362877]; FCGR1A (IntAct/BioGRID) [PMID 25241761]; FCGR2A (IntAct/BioGRID/HPRD) [PMID 7487883, 8756631, 9268059, 11141335].
SYK interacts with FCGR3A (BioGRID) [PMID 8189062]; FCRL3 (BioGRID) [PMID 12051764]; FGR (IntAct/BioGRID/HPRD) [PMID 11672534, 15536084]; FLNA (BioGRID) [PMID 27614019]; FLT3 (IntAct) [PMID 24525236, 28086240]; FMR1 (IntAct/BioGRID) [PMID 32707033]; FTSJ3 (IntAct/BioGRID) [PMID 32707033]; FYN (BioGRID/HPRD) [PMID 9535867]; GAB1 (IntAct/BioGRID) [PMID 24728074]; GLG1 (IntAct/BioGRID) [PMID 32707033]; GNL2 (IntAct/BioGRID) [PMID 32707033]; GNL3 (IntAct/BioGRID) [PMID 32707033]; GRAP2 (BioGRID) [PMID 22267732]; GRB2 (BioGRID/HPRD) [PMID 10469124, 10747947, 11964172, 22267732]; GRM1 (BioGRID) [PMID 15173175]; GRSF1 (IntAct/BioGRID) [PMID 32707033]; GTF3C1 (IntAct/BioGRID) [PMID 32707033]; GTF3C3 (IntAct/BioGRID) [PMID 32707033]; GTF3C4 (IntAct/BioGRID) [PMID 32707033]; GTPBP4 (IntAct/BioGRID) [PMID 32707033]; HADHA (IntAct/BioGRID) [PMID 32707033]; HADHB (IntAct/BioGRID) [PMID 32707033]; HAVCR2 (IntAct) [PMID 26492563]; HCLS1 (IntAct/BioGRID/HPRD) [PMID 9104825, 25241761]; HDAC1 (BioGRID) [PMID 16288017].
SYK interacts with HDAC2 (BioGRID) [PMID 16288017]; HDAC3 (BioGRID) [PMID 16288017]; HDAC4 (BioGRID) [PMID 16288017]; HDAC6 (BioGRID) [PMID 16288017]; HDAC9 (BioGRID) [PMID 16288017]; HGS (BioGRID) [PMID 22706924]; HNRNPU (HPRD) [PMID 7831290]; HP1BP3 (IntAct/BioGRID) [PMID 32707033]; HSD17B10 (IntAct/BioGRID) [PMID 32707033]; HSPA1A (IntAct) [PMID 32814053]; IL15RA (HPRD) [PMID 11714793]; IL17RA (BioGRID) [PMID 25202827]; IL2RB (HPRD) [PMID 7600304]; INPP5D (BioGRID) [PMID 22267732]; INS (BioGRID) [PMID 32457219]; ITGA4 (BioGRID) [PMID 22623428]; ITGB2 (IntAct/BioGRID/HPRD) [PMID 10961871, 12885943]; ITGB3 (BioGRID) [PMID 11042121]; JAK1 (HPRD) [PMID 10825200]; JUN (BIND) [PMID 15546613]; KIT (IntAct/BioGRID) [PMID 24728074]; KRI1 (IntAct/BioGRID) [PMID 32707033]; LARP1 (IntAct/BioGRID) [PMID 32707033]; LAT (BioGRID/HPRD) [PMID 9891970, 10469124, 11368773]; LAX1 (HPRD) [PMID 12359715].
SYK interacts with LCK (IntAct/BioGRID/HPRD) [PMID 7539035, 8621719, 8798676, 15536084]; LCP2 (BioGRID/HPRD) [PMID 10469124, 15388330, 22267732]; LRP1 (IntAct) [PMID 32814053]; LTV1 (IntAct/BioGRID) [PMID 32707033]; LYAR (IntAct/BioGRID) [PMID 32707033]; LYN (DIP/BioGRID/HPRD) [PMID 7831290, 8666899, 10469124, 19285079]; MAL (IntAct) [PMID 22366891]; MAP3K7 (BioGRID) [PMID 23962979]; MAP4K1 (HPRD) [PMID 11514608]; MAP7D1 (IntAct/BioGRID) [PMID 32707033]; MAPK3 (HPRD) [PMID 9218456]; MAPT (BioGRID) [PMID 18070606]; MAX (BIND) [PMID 12808131]; MECP2 (BIND) [PMID 14633992]; MEGF10 (BioGRID) [PMID 22993420]; MET (IntAct/BioGRID) [PMID 24728074]; MOV10 (IntAct/BioGRID) [PMID 32707033]; MRPS18B (IntAct/BioGRID) [PMID 32707033]; MRPS23 (IntAct/BioGRID) [PMID 32707033]; MRPS26 (IntAct/BioGRID) [PMID 32707033]; MRPS31 (IntAct/BioGRID) [PMID 32707033]; MRPS5 (IntAct/BioGRID) [PMID 32707033]; MS4A2 (BioGRID) [PMID 8071371]; MSN (BIND/IntAct) [PMID 12387735]; MTDH (IntAct/BioGRID) [PMID 32707033].
SYK interacts with MTREX (IntAct/BioGRID) [PMID 32707033]; MYC (BIND) [PMID 12808131]; MYD88 (BioGRID) [PMID 23962979]; NAF1 (IntAct/BioGRID) [PMID 32707033]; NBL1 (IntAct) [PMID 32814053]; NCK1 (BioGRID) [PMID 22267732]; NCOR1 (BIND) [PMID 15729358]; NCOR2 (BIND) [PMID 15729358]; NEDD4 (BioGRID) [PMID 19953087]; NFAM1 (HPRD) [PMID 15143214]; NHLRC2 (BioGRID) [PMID 30397336]; NLRP3 (IntAct) [PMID 25605870]; NOC2L (IntAct/BioGRID) [PMID 32707033]; NOLC1 (IntAct/BioGRID) [PMID 32707033]; NOP53 (IntAct/BioGRID) [PMID 32707033]; NUFIP2 (BioGRID) [PMID 36736316]; NUP214 (IntAct/BioGRID) [PMID 32707033]; OSBPL8 (IntAct/BioGRID) [PMID 32707033]; PAG1 (BioGRID/HPRD) [PMID 10790433]; PBRM1 (IntAct/BioGRID) [PMID 32707033]; PDCD11 (IntAct/BioGRID) [PMID 32707033]; PEAR1 (BioGRID) [PMID 22993420]; PELP1 (IntAct/BioGRID) [PMID 32707033]; PIAS2 (BIND) [PMID 15580267]; PIK3AP1 (BioGRID/HPRD) [PMID 11163197, 27909057].
SYK interacts with PIK3CG (BioGRID) [PMID 7721825]; PIK3R1 (IntAct/BioGRID/HPRD) [PMID 15536084, 15556646, 16921024]; PIK3R2 (IntAct/BioGRID/HPRD) [PMID 15536084, 15556646]; PKM (IntAct) [PMID 24606918]; PLCG1 (IntAct/DIP/BioGRID/HPRD) [PMID 7831290, 8657103, 8885868]; PLCG2 (BioGRID/HPRD) [PMID 10469124, 10981967, 12470302, 19783684]; PLEKHA4 (BioGRID) [PMID 31091453]; PLEKHD1 (IntAct/BioGRID) [PMID 32707033]; POLR2A (BIND) [PMID 15899964]; POLRMT (IntAct/BioGRID) [PMID 32707033]; POP1 (IntAct/BioGRID) [PMID 32707033]; POU2AF1 (IntAct) [PMID 16713566]; PPAN (IntAct/BioGRID) [PMID 32707033]; PPP1CA (IntAct) [PMID 32814053]; PPP2CA (IntAct/BioGRID) [PMID 32707033]; PPP2R1A (IntAct/BioGRID) [PMID 32707033]; PPP2R1B (IntAct/BioGRID) [PMID 32707033]; PPP2R2A (IntAct/BioGRID) [PMID 32707033]; PPP2R2D (IntAct/BioGRID) [PMID 32707033]; PPP4R2 (IntAct/BioGRID) [PMID 32707033]; PPP4R3A (IntAct/BioGRID) [PMID 32707033]; PPP4R3B (IntAct/BioGRID) [PMID 32707033]; PRKCA (HPRD) [PMID 12881490]; PRKD1 (BioGRID/HPRD) [PMID 8885868]; PRKRA (IntAct/BioGRID) [PMID 32707033].
SYK interacts with PTCD3 (IntAct/BioGRID) [PMID 32707033]; PTK2 (BioGRID/HPRD) [PMID 9169439, 9342235]; PTK2B (BioGRID/HPRD) [PMID 10747947]; PTPN6 (BioGRID/HPRD) [PMID 10072516, 10747947, 10871605, 34362877]; PTPRO (BioGRID) [PMID 23533167]; PURA (IntAct/BioGRID) [PMID 32707033]; PURB (IntAct/BioGRID) [PMID 32707033]; PXN (BioGRID/HPRD) [PMID 9590268]; PYCARD (IntAct) [PMID 25605870]; RAC1 (IntAct) [PMID 32814053]; RACK1 (IntAct/BioGRID) [PMID 32707033]; RASA1 (HPRD) [PMID 9218456]; RBL2 (BIND) [PMID 15525513]; RBM28 (IntAct/BioGRID) [PMID 32707033]; RBM34 (IntAct/BioGRID) [PMID 32707033]; RFC2 (IntAct/BioGRID) [PMID 32707033]; RHOU (BioGRID) [PMID 26598620]; RPL39 (IntAct/BioGRID) [PMID 32707033]; RPS10 (BioGRID) [PMID 15536084]; RPS15 (IntAct/BioGRID) [PMID 32707033]; RPS27A (HPRD) [PMID 11046148]; RPS6KA1 (HPRD) [PMID 9218456]; RPS6KA2 (DIP) [PMID 9218456]; RPS6KB1 (BioGRID) [PMID 16640565]; RPS6KB2 (BioGRID) [PMID 16640565].
SYK interacts with RRP12 (IntAct/BioGRID) [PMID 32707033]; RRP15 (IntAct/BioGRID) [PMID 32707033]; RRP1B (IntAct/BioGRID) [PMID 32707033]; RRP8 (IntAct/BioGRID) [PMID 32707033]; RRS1 (IntAct/BioGRID) [PMID 32707033]; SART3 (IntAct/BioGRID) [PMID 32707033]; SDAD1 (IntAct/BioGRID) [PMID 32707033]; SEC23B (BioGRID) [PMID 22267732]; SH2B2 (HPRD) [PMID 10872802]; SH2D2A (IntAct/BioGRID) [PMID 25416956]; SH3BP2 (IntAct/BioGRID/HPRD) [PMID 9846481, 15345594, 19833725, 20439986]; SHC1 (IntAct/HPRD) [PMID 10482988, 32814053]; SIRPB1 (IntAct/BioGRID) [PMID 10940905]; SIT1 (BioGRID/HPRD) [PMID 10209036]; SLA (BioGRID/HPRD) [PMID 10449770]; SLC4A1 (BioGRID/HPRD) [PMID 1998697, 10605028]; SNCA (HPRD) [PMID 12096713]; SP1 (BioGRID) [PMID 16288017]; SRC (BioGRID/HPRD) [PMID 7513017, 9389695, 15173175]; SRPK1 (IntAct/BioGRID) [PMID 32707033]; STAT1 (BIND/HPRD) [PMID 15467722]; STAT3 (IntAct/DIP/BioGRID/HPRD) [PMID 10825200, 20133729, 21516116, 25416956, 31515488, 32296183]; STAT5A (HPRD) [PMID 10825200]; SURF6 (IntAct/BioGRID) [PMID 32707033]; TAF1 (BIND) [PMID 12808131, 15899964].
SYK interacts with TAMALIN (BioGRID) [PMID 15173175]; TBK1 (BioGRID) [PMID 23962979]; TCOF1 (IntAct/BioGRID) [PMID 32707033]; TENT5A (IntAct/BioGRID) [PMID 25814554]; TERF1 (IntAct/BioGRID) [PMID 21044950]; TICAM1 (BioGRID) [PMID 23962979]; TLR3 (BioGRID) [PMID 23962979]; TLR4 (BioGRID/HPRD) [PMID 14699155, 23962979]; TLR9 (BioGRID) [PMID 23962979]; TNFRSF1A (BioGRID/HPRD) [PMID 15240695, 16291755, 26212014]; TP53 (BioGRID) [PMID 31152661]; TRAF3 (BioGRID) [PMID 23962979]; TRAF3IP2 (BioGRID) [PMID 25202827]; TRAF6 (IntAct/BioGRID/HPRD) [PMID 11418661, 23962979, 25202827, 32814053]; TRAIP (BioGRID) [PMID 19151749]; TRIM15 (BioGRID) [PMID 25450970]; TRIM31 (BioGRID) [PMID 34362877]; TRMT1L (IntAct/BioGRID) [PMID 32707033]; TSR1 (IntAct/BioGRID) [PMID 32707033]; TUBA1A (BioGRID/HPRD) [PMID 10862713]; TUBA4A (HPRD) [PMID 8617742]; TUBB (BioGRID) [PMID 9880513]; TUBG1 (BioGRID) [PMID 16322234]; TYROBP (IntAct/BioGRID/HPRD) [PMID 9490415, 9830044, 10940905]; UBA52 (HPRD) [PMID 11046148].
SYK interacts with UBASH3B (IntAct/BioGRID) [PMID 20585042, 22267732]; UBB (BIND/HPRD) [PMID 11046148]; UBC (HPRD) [PMID 11046148]; USP25 (IntAct/BioGRID) [PMID 19909739, 21516116, 25416956, 32296183, 32707033]; VAV1 (BioGRID/HPRD) [PMID 8900182, 8986718, 10092764, 11262396, 11331248, 12771181]; VAV2 (IntAct/BioGRID/HPRD) [PMID 11262396, 15345594]; VCAM1 (IntAct/BioGRID) [PMID 19738201, 22623428]; ZFC3H1 (IntAct/BioGRID) [PMID 32707033]; ZFR (IntAct/BioGRID) [PMID 32707033].
SYK is in a complex with FCGR1A (CORUM) [PMID 10469124]; LAT (CORUM) [PMID 10469124]; PLCG2 (CORUM) [PMID 10469124].